# Hemoperitoneum

Organism: Homo sapiens
Source: Rat Genome Database disease ontology annotations
Evidence codes: IAGP association of genotype and phenotype

Accumulations of blood in the PERITONEAL CAVITY due to internal HEMORRHAGE.

Genes annotated directly (1):
- F10 (coagulation factor X): IAGP from ClinVar PMID:25741868

Identifier: DOID:9007881
Synonyms: Hemoperitoneums
Parent terms: is a Peritoneal Diseases; is a Hemorrhage
